Organism: Xenopus laevis
Source: Gene Ontology annotations
Aspect: cellular component
Evidence codes: ISS sequence or structural similarity

Genes annotated directly (3):
- c3.L (complement C3 L homeolog): is active in, ISS
- fcn1.L (ficolin 1 L homeolog): is active in, ISS
- fcn1.S (ficolin 1 S homeolog): is active in, ISS

GO term: symbiont cell surface
The cell surface of a secondary, endosymbiont organism with which the first organism is interacting. The symbiont is defined as the smaller of the organisms involved in a symbiotic interaction.
Identifier: GO:0106139
Synonyms: endosymbiont cell surface
Parent terms: is a other organism part
